microRNA set: ruffle organization (GO:0031529)
Species: Mus musculus
Database: miEAA, GO Annotations indirect mature

microRNAs (31):
- mmu-miR-10a-5p
- mmu-miR-10b-5p
- mmu-miR-1192
- mmu-miR-124-3p
- mmu-miR-129-1-3p
- mmu-miR-129-2-3p
- mmu-miR-129-5p
- mmu-miR-149-5p
- mmu-miR-155-5p
- mmu-miR-15a-5p
- mmu-miR-181a-5p
- mmu-miR-188-5p
- mmu-miR-1903
- mmu-miR-199a-5p
- mmu-miR-27a-3p
- mmu-miR-290a-5p
- mmu-miR-292a-5p
- mmu-miR-3064-5p
- mmu-miR-3082-5p
- mmu-miR-3085-3p
- mmu-miR-30e-5p
- mmu-miR-339-5p
- mmu-miR-340-5p
- mmu-miR-362-5p
- mmu-miR-370-3p
- mmu-miR-375-3p
- mmu-miR-495-3p
- mmu-miR-666-3p
- mmu-miR-706
- mmu-miR-9-5p
- mmu-miR-99b-5p
